mitogenactivated
Homo sapiens, Harmonizome dataset GeneRIF Biological Term Annotations

Set type: biological term
Association: gene-biological term associations from literature-supported statements describing functions of genes
Measurement: association by literature curation

Genes (350):
ABCB1 ABL1 ADAM10 ADAMTS5 ADAP1 ADIPOQ ADORA2A ADORA3 ADRA1A ADRB1 ADRB2 AGT AGTR1 AGTR2 AHR AIMP1 AIRE AKT1 ALB ANGPT2 ANXA1 APOA1 APP ARHGAP1 ARRB1
ARRB2 ATF1 ATF2 ATF7 ATM BAD BCL2 BCL2L11 BGN BIRC2 BMP4 BMP7 BMPR1B BRAF BRS3 CALCA CASP3 CASP8 CASR CBL CBLB CCL2 CCL24 CCL5 CCN2
CCR2 CD14 CD200R1 CD209 CD24 CD274 CD40 CD40LG CD44 CDC14A CDK1 CDKN2A CDX2 CEBPA CHEK1 CNDP2 CNR1 CREB1 CSTA CXCL1 CXCL12 CXCL8 CXCR3 CYP19A1 DAPK1
DDR1 DEFA1 DEFB1 DEFB4A DMP1 DUSP1 DUSP10 DUSP14 DUSP16 DUSP6 EDN1 EDNRB EGF EGFR EGR1 EHF ELANE ELAVL1 EPHA4 ESR1 ETS1 F2 F2R F3 F7
FAS FBXW7 FCRL3 FGF2 FGFR1 FGFR3 FLNA FOS FPR1 FPR2 FTH1 GATA1 GCLM GCM1 GDNF GJA1 GNA12 GNAQ GNAS GPER1 GRAP2 GREM1 GRIN1 GRK2 GRM1
GRPR GSK3B HBEGF HGF HIF1A HMOX1 HRAS HSD11B2 HSP90AA1 HSPB1 HTRA2 ICAM1 IFNB1 IGF1 IKBKG IL12B IL18 IL1B IL2 IL20 IL21 IL23A IL27 IL6 ING4
INS INSR IRF3 ITGA2 ITGA5 ITGA6 ITGB1 ITGB3 ITGB4 JUN KBTBD7 KIT KRAS LAG3 LAMTOR3 LBH LCN2 LEP LEPR LRP1 LTC4S MAP2K1 MAP2K2 MAP2K3 MAP2K4
MAP2K6 MAP3K1 MAP3K3 MAP3K5 MAP3K6 MAP3K7 MAP4K4 MAPK1 MAPK10 MAPK11 MAPK12 MAPK13 MAPK14 MAPK15 MAPK3 MAPK6 MAPK7 MAPK8 MAPKAP1 MAPKAPK2 MAPKAPK5 MAPT MAVS MCL1 MED29
MIA2 MIR125B1 MIR21 MIR320A MKNK2 MME MMP1 MMP13 MMP14 MMP2 MMP3 MOK MOS MSH2 MTOR MUC2 MUC4 MYD88 NAMPT NCOR2 NFKB1 NGF NLRP3 NOD1 NOS2
NOS3 NOX3 NQO1 NR0B1 NR2C2 NR3C1 NR5A1 NRAS NRTN NTS NUDC PARP1 PDE6G PDGFRB PEA15 PECAM1 PF4 PIGR PIK3CA PIK3CG PLA2G4A PLAU PLAUR PLCB2 PLPP5
PPARG PPARGC1B PPP1CA PPP2CA PRKAA1 PRKAA2 PRKCA PRKCD PRKCE PRKD3 PROC PROCR PTAFR PTGS2 PTHLH PTK2B PTPN11 PTPN3 PTPN5 PTPN7 PTPRE PTPRR PTX3 RAB21 RAC1
RAF1 RELA RGS19 RHOA RHOC RIGI RIPK1 S100A8 S100A9 S1PR3 SELPLG SH3BP5 SLC2A4 SLC6A4 SMAD1 SMAD2 SMAD3 SMAD5 SMARCA2 SNAI1 SOX2 SP3 SPRED1 SPRED2 SPRY1
SPRY2 SRC SRPK1 STAR STAT1 STAT3 STAT6 SUMO2 SUMO3 SYN3 TAB1 TAC1 TACSTD2 TAOK2 TCIM TFRC TGFB1 THBS1 THY1 TLR2 TLR3 TLR4 TLR5 TMOD1 TMOD2
TMOD3 TNF TNFRSF1A TNFRSF1B TNFSF10 TNIP1 TP53 TP63 TRAF2 TRAF6 TRIM45 TRPC1 USF1 USF2 UTS2 VCL VEGFA VIM WEE1 WFDC2 WWTR1 YWHAE ZFP36 ZNF606 ZNF649
